# anterior/posterior axis specification, embryo

Organism: Canis lupus familiaris
Source: Gene Ontology annotations
Aspect: biological process
Evidence codes: IEA electronic annotation

The specification of the anterior/posterior axis of the embryo by the products of genes expressed maternally and genes expressed in the zygote.

Genes annotated directly (3):
- FZD5 (frizzled class receptor 5): involved in, IEA
- TASOR (transcription activation suppressor): involved in, IEA
- WNT5A (Wnt family member 5A): involved in, IEA

Further genes annotated to more specific terms (8):
- NEUROG1 (neurogenin 1)
- PLD6 (phospholipase D family member 6)
- TDRD1 (tudor domain containing 1)
- TDRD5 (tudor domain containing 5)
- TDRD6 (tudor domain containing 6)
- TDRD7 (tudor domain containing 7)
- TDRKH (tudor and KH domain containing)
- TIFAB (TIFA inhibitor)

Identifier: GO:0008595
Parent terms: is a embryonic axis specification; is a anterior/posterior axis specification; part of tripartite regional subdivision
Child terms with annotated genes: zygotic determination of anterior/posterior axis, embryo (2); maternal determination of anterior/posterior axis, embryo (6)
